Organism: Homo sapiens
Source: miEAA, miRWalk GO mature

microRNAs (61):
hsa-let-7b-5p, hsa-let-7e-5p, hsa-miR-101-3p, hsa-miR-10a-5p, hsa-miR-122-5p, hsa-miR-1226-3p, hsa-miR-124-3p, hsa-miR-125a-5p, hsa-miR-125b-5p, hsa-miR-126-3p, hsa-miR-1260b, hsa-miR-128-3p, hsa-miR-148b-3p, hsa-miR-155-5p, hsa-miR-15b-5p, hsa-miR-16-5p, hsa-miR-181a-5p, hsa-miR-186-5p, hsa-miR-18a-3p, hsa-miR-18a-5p, hsa-miR-192-5p, hsa-miR-193b-3p, hsa-miR-196b-5p, hsa-miR-21-5p, hsa-miR-215-5p,
hsa-miR-218-5p, hsa-miR-23a-3p, hsa-miR-23b-3p, hsa-miR-24-3p, hsa-miR-26b-5p, hsa-miR-27b-3p, hsa-miR-296-3p, hsa-miR-29c-3p, hsa-miR-30a-3p, hsa-miR-30a-5p, hsa-miR-30c-2-3p, hsa-miR-31-3p, hsa-miR-32-5p, hsa-miR-320d, hsa-miR-324-3p, hsa-miR-328-3p, hsa-miR-331-3p, hsa-miR-335-5p, hsa-miR-340-5p, hsa-miR-342-3p, hsa-miR-34a-5p, hsa-miR-363-3p, hsa-miR-375-3p, hsa-miR-423-5p, hsa-miR-484,
hsa-miR-500a-5p, hsa-miR-615-3p, hsa-miR-626, hsa-miR-652-3p, hsa-miR-671-5p, hsa-miR-7-5p, hsa-miR-758-3p, hsa-miR-877-3p, hsa-miR-9-5p, hsa-miR-92a-3p, hsa-miR-98-5p

microRNA set: GO0006865 amino acid transport
